Transcription factor: TCF20 (transcription factor 20)
Species: Homo sapiens
Database: ChEA3 tissue library, retina
Content: genes co-expressed with the factor in samples of this tissue

Co-expressed genes (300):
TNRC6B, ZNF808, PHF20, ZNF805, PPFIA3, CHD6, NCOR1, SPECC1L, RETREG3, KIF16B, ASPHD2, CDS2, ATRN, KLHL11, ZNF41, LMTK2, C1orf115, ARK2N, DYRK1A, NDRG3, PRPF8, GAREM1, SLC9A6, VMA21, KIAA0513,
RP5-1187M17.10, AKAP1, DNAJC5, N4BP3, DEPDC5, DNAJC6, STMN3, NSF, JPH3, MAPK8IP2, ATP8A2, TNRC6C, RNF19B, SLC1A4, HIPK1, SNX29, TRIM37, OSBPL2, ZBTB21, RGPD8, MADD, NFATC3, SYP, CEP192, CDS1,
TTBK2, CTD-3138B18.4, SIPA1L2, ZBTB46, HPCAL4, SYNGR1, EP300, CNNM4, CFAP263, OXR1, PRKCE, CNKSR2, SNPH, FMN1, BRSK1, DOK6, RMC1, NAPB, CAMK1D, NSFP1, SNAP25, ATP9A, CBX7, CYTH1, DGKE,
CAMTA1, AL109923.1, MECP2, GPRASP1, AMIGO1, DENND5B, GNB5, PAIP2B, ZNF407, EZH1, RP11-403I13.4, UNC13B, RP11-476I15.5, SPTBN1, GUCY2D, NBR1, ATRX, SLC6A6, FXR2, BRAF, ZNF543, RRP1B, SAMD8, SYNJ1, PHLPP2,
PPP2R5B, SCRN1, TRAPPC8, BCL2L2, MAP1LC3A, PACSIN1, CHRM4, GNB1, ALDOC, LRIT1, PPP1R3F, PCSK2, CPEB3, SPHKAP, ITSN1, C2CD2, BRWD1, USP32, PTPRN, CEP120, MYO5A, DOC2B, SCAMP5, STX3, ANKRD17,
GUCY1B1, BPTF, CNST, MTA2, AMPH, CYB5D1, SLC12A5, RTN4RL1, PCNX2, TULP4, TTC3P1, CFAP47, SCAPER, UNC13C, RNF157, EML6, GAD1, RHPN2, PRPH2, TRAPPC10, RS1, CSNK1G1, GUCA1A, SYNDIG1L, PRR14L,
PCBP3, SLC32A1, CBX4, TOB2, WDR7, RALGAPB, SIK3, MTMR3, ARHGAP44, TMEM237, MBTPS1, GNAT1, FBXO31, ARR3, FEM1C, DRD1, MTUS1, DSCAML1, GNAZ, ADD1, PDE8A, GPR158, RGS9BP, CCDC134, MAPK1,
TMCC1, SEPTIN4, LGALSL, URI1, AGAP1, CAMK2G, ENO2, EFR3A, ATF4, TAFA3, NRL, KRT222, PDE6B, ARHGEF11, THOC2, RPP25, ELMOD1, WDR47, NXPH3, LHFPL3, NDRG4, ATP6V0A1, OPN1LW, RAX2, PLEKHM3,
CLCN4, RP11-554D14.2, RALGAPA1, RIMS2, TMEM221, TIAM1, NAPSB, MCUR1, MAP7, HCN1, ZNF432, CALB2, DNAJC16, ZNF880, SLC24A1, MID2, NEURL1, DIP2A, LAMP5, GRK7, LYST, TMX4, ANKRD12, PPM1E, TULP1,
GRTP1, ZNF91, VPS37A, MTMR7, KCNB1, LIFR, RGS9, MGAT3, ANO2, SPOCK2, MON1B, HLF, GNAT2, ALKBH5, AKAP12, GRK1, FAM78A, USH2A, RIMS4, YPEL2, CABP4, ROM1, RP1L1, SMAP2, SIK2,
CRKL, RTN2, GPR152, DNM3, RABGEF1, NECAP1, PDE6C, TERF2IP, PDHX, DIRAS2, MOAP1, BBS7, DDC, ATXN1, GPATCH11, PDE6G, GABARAPL1, KLHL8, PRKAA2, TPRG1L, MAK, FAM169A, BRWD3, BPIFB9P, RASSF2,
ACSL3, LMTK3, ARG2, AFF2, GNAS, ARL13B, LRTM1, TJP2, ZNF516, STX12, CACNA1F, HK1, IMPG1, EML2, GRIPAP1, STK35, ATP1A3, UBE2QL1, AIPL1, ELOVL4, ATP6V1B2, CHD9, KRI1, TSPAN7, VPS35
